Organism: Mus musculus
Source: miEAA, NPInter precursor

microRNAs (2):
mmu-mir-302a mmu-mir-122

microRNA set: NONMMUG039213
